Transcription factor: ZNF266 (zinc finger protein 266)
Species: Homo sapiens
Database: ChEA3 tissue library, lung
Content: genes co-expressed with the factor in samples of this tissue

Co-expressed genes (300):
CLK1, INTS6L, CHKB, EVL, SRSF11, AMY2B, ZMAT1, ZNF83, SPATA13, ANAPC4, NLRC5, RBM6, ORMDL1, DMTF1, RBM5, BTN3A1, TNFRSF14, BTN3A3, JMJD7-PLA2G4B, RP11-693N9.2, SF3B1, PDE7A, PHF11, RSRP1, NLRC3,
ARHGAP4, ZNF10, FNBP4, ARHGEF1, GOLGA8A, PARVG, NKTR, ZNF276, AKNA, TSPOAP1, CCDC88B, TRIM22, OGA, CLEC2D, ZAP70, GOLGA8B, ERCC5, RBL2, ITGAL, ARGLU1, PDCD4, FAM76B, ARHGEF6, PLCB2, TMC8,
ARHGAP30, TTLL3, DGLUCY, ATXN7, RASA2, N4BP2L2, PHYKPL, HNRNPDL, BCL11B, AHSA2P, RNF125, EZH1, LPAR6, ARAP2, CENATAC, IKZF3, PARP8, TXNIP, PCMTD2, ARHGAP45, TUBGCP6, RBM26, CLUHP3, ZNF33A, PPP2R5C,
CELF2, CYTH1, RP11-1094M14.8, CNTRL, ECHDC2, ITK, BTAF1, PRDM2, TRAF3IP3, PTPRC, UBA7, DOCK8, MTERF2, ACAP1, CCNT2, CIRBP, AP4B1, IL7R, MGAT4A, GAB3, CERKL, IKZF1, RBM25, ITGA4, ZNF700,
SYTL1, EMB, RASAL3, ITSN2, DDX17, TBC1D10C, HEATR5B, TYK2, ATF7IP, DENND1C, ZNF831, PPWD1, EPC1, ZNF224, FAM111A, PAN2, SMARCA2, GIMAP5, UBR2, PDE3B, TIA1, GIMAP1, MAP4K1, AP1G2, GVINP1,
DEF6, MDM4, PSTPIP1, STAT4, CENPC, ZNF559, KLKB1, CDK5RAP3, OFD1, TRAF5, NEIL1, ZNF682, STK17B, RP11-949J7.8, KLRK1, PTPN22, HNRNPH1, SIRAL2, PLA2G6, ZNF862, DENND2D, CAMK4, ZNF204P, KRT17P8, AGAP6,
ZBTB40, CCR5, NXF1, NLRP1, RIPK1, DOP1A, RNPC3, KLF12, ANO9, RP11-62H7.2, ARHGAP9, IKZF5, ZNF160, KLF2, CNOT6L, PNRC2, ARHGAP15, ANKRD44, FAM193B, TSPYL2, ADHFE1, MSL3, GPRASP1, DOCK2, HCLS1,
SLFN12L, SCML4, CARD8, SLC25A27, RGPD6, SRSF5, INPP5D, GBP5, SHFL, ZKSCAN8, CDKN1B, SACM1L, GOLGA8N, CORO1A, CXCR4, SPN, ABCA5, ZNF708, RAPGEF6, ADCY7, GGA2, GIMAP4, CCDC88C, SP100, ZNF655,
CCNL2, PIK3R1, SENP7, OGT, PLXDC1, PATL2, RP11-686D22.10, SEPTIN1, NPIPA1, CYLD, TTC13, ZDHHC17, ZNF736, MICAL1, MAF, GZMM, IL16, CD48, APOL3, CD8A, MYO1F, KCNAB2, TNRC6C, STIM2, PIK3IP1,
GABBR1, ZNF600, PILRB, PLA2G4B, ACSS1, RGL2, RCSD1, IL10RA, CDC14A, LIMD2, SEC31B, RIPK3, PHF10, TRANK1, ZDHHC11B, TMEM50B, PPM1M, TNFSF8, PTPN4, CBLB, DMAP1, PSD4, RNF149, PPP1R13B, KLRC4-KLRK1,
MAN2C1, AC013264.1, HECA, ZNF107, NBEAL2, SRSF7, RNF19A, RESF1, TRIM52, LDLRAD4, CYTH4, ZRANB2, VPS36, CEP85L, CD37, WSB1, CD3E, LNPEP, ENTREP1, GIMAP6, TAF1C, CD2, CD69, TRIM38, GPR171,
APOBEC3G, TMC6, CASP8, ARHGEF7, NOD1, WDR91, RP5-966M1.6, FOS, USP4, CD8B, CALCOCO1, RALGDS, RC3H1, C2CD5, SP4, IFI16, MSL2, NCKAP1L, IL11RA, LIME1, DENND1B, PARP12, RORA, ETS1, KLRD1
